Organism: Homo sapiens
Source: Harmonizome dataset GeneRIF Biological Term Annotations
Set type: biological term
Association: gene-biological term associations from literature-supported statements describing functions of genes
Measurement: association by literature curation

Genes (10):
AHR, APOC2, ARG1, ARG2, CFTR, CX3CR1, GSTM1, GSTP1, ITGB4, NQO1

Gene list: ozone
An elemental molecule with formula O3. An explosive, pale blue gas (b.p. -112degreeC) that has a characteristic, pleasant odour, it is continuously produced in the upper atmosphere by the action of solar ultraviolet radiation on atmospheric oxygen. It is an antimicrobial agent used in the production of bottled water, as well as in the treatment of meat, poultry and other foodstuffs. (Chemical Entities of Biological Interest Ontology, CHEBI_25812)
